Organism: Homo sapiens
Source: miEAA, NPInter precursor

microRNAs (1):
- hsa-mir-6838

microRNA set: C5orf15
